Newfoundland cone-rod dystrophy
Homo sapiens, GenCC gene-disease validity submissions

Identifier: MONDO:0011839

Genes (1):
- RLBP1 (retinaldehyde binding protein 1): strong (autosomal recessive, Labcorp Genetics (formerly Invitae)) PMID:11301032 PMID:11868161; strong (autosomal recessive, G2P) PMID:10102299 PMID:11453974
